Gene set: 12115487-table2
Species: Homo sapiens
Database: Harmonizome dataset GeneSigDB Published Gene Signatures
Study: PMID:12115487
Link: http://genesigdb.org/genesigdb/signaturedetail.jsp?signatureId=12115487-table2
Set type: PubMedID
Association: gene-PubMedID associations by PubMedID of publication reporting gene signature
Measurement: association by data aggregation

Genes (11):
ADAM9 ALDOA BIRC2 CDC6 FN1 GPX1 MAPK6 QSOX1 RHOD SSR1 TOP2A
